Gene set: Carpenter syndrome
Species: Homo sapiens
Database: Enrichr library Rare Diseases AutoRIF ARCHS4 Predictions
Set type: genes associated with a disease
Resource: https://amp.pharm.mssm.edu/geneshot/

Genes (200):
ABL1, ADAM33, ADAMTS2, ADAMTS7, ADCY6, ADGRA2, ADGRL2, AFAP1, AFDN, AFF4, AJUBA, AMOTL1, ANTXR1, APP, ARHGAP35, ARHGEF17, ARHGEF40, ASAP3, ATN1, ATRN, BOC, CALD1, CCDC80, CD248, CD276,
CDC42BPB, CDH11, CDH2, CDON, CHD7, CHPF, CHST3, CKAP4, CNOT12, COL11A1, COL12A1, COL16A1, COL18A1, COL1A1, COL1A2, COL27A1, COL3A1, COL4A2, COL4A5, COL5A1, COL5A2, COL6A1, COL6A2, COL6A3, CTIF,
CTNND1, CUL7, DAG1, DBN1, DCHS1, DDR2, DENND2B, DLG5, DOCK1, DST, DVL3, DYNC1H1, EFEMP2, EHD2, EMILIN1, EVC, EXOC7, EXT1, EXTL3, FAT4, FBLN1, FBLN2, FBN1, FBXL7, FERMT2,
FGFR1, FKBP10, FKBP9, FN1, FSTL1, FZD2, GAS1, GLI3, GPC1, GPR107, GTF2I, GTF3C1, H6PD, HDLBP, HEG1, HERC2, IGFBP2, IRS1, JCAD, KANK2, KIF13A, KIRREL1, LAMA4, LAMB1, LAMB2,
LAMC1, LLGL1, LOX, LOXL1, LOXL2, LRP1, LTBP1, LZTS2, MAP4, MARVELD1, MEIS3, MMP2, MPDZ, MRC2, MTCL2, MXRA7, MXRA8, MYH10, NAV2, NCKAP1, NCKAP5L, NDST1, NEO1, NFATC4, NFE2L1,
NID1, NINL, NLGN2, NOMO1, NOTCH2, NXN, NYNRIN, OBSL1, P3H1, P3H3, PARVA, PCOLCE, PDGFRB, PHLDB1, PLCG1, PLOD1, PLXNA1, PLXNB2, POFUT2, PRRC2B, PRRX1, PTK7, PTMS, PTPN21, PTPRG,
PTPRK, PTPRM, PTPRS, PXDN, RAB11FIP5, RAI14, RCN1, RCN3, ROBO1, RRBP1, SAMD4A, SASH1, SCARA3, SCARF2, SEC61A1, SELENON, SEPTIN11, SERPINH1, SH3BP4, SH3PXD2A, SH3PXD2B, SLC12A4, SLC2A10, SLC39A7, SLIT3,
SMARCA1, SMO, SNX33, SPARC, SPTAN1, SSC5D, SYDE1, TBC1D16, TEAD1, TENM3, TIMP2, TLE1, TMEM184B, TRAM2, TRIO, TTYH3, UBFD1, VANGL2, VASN, VAT1, WDFY3, WNT5B, YAP1, ZC3H7B, ZFYVE9
